microRNA set: Thermogenesis (part 1 of 2)
Species: Homo sapiens
Database: miEAA, KEGG mature

microRNAs (1788):
hsa-miR-6846-3p, hsa-miR-3655, hsa-miR-548j-3p, hsa-miR-605-5p, hsa-miR-4769-5p, hsa-miR-718, hsa-miR-3677-3p, hsa-miR-6795-5p, hsa-miR-340-3p, hsa-miR-4440, hsa-miR-8071, hsa-miR-6878-3p, hsa-miR-3200-5p, hsa-miR-1264, hsa-miR-431-3p, hsa-miR-377-3p, hsa-miR-5587-3p, hsa-miR-599, hsa-miR-4731-5p, hsa-miR-548o-5p, hsa-miR-651-5p, hsa-miR-4516, hsa-miR-7161-5p, hsa-miR-409-3p, hsa-miR-4653-3p,
hsa-miR-2355-5p, hsa-miR-4267, hsa-miR-146b-3p, hsa-miR-186-5p, hsa-miR-3167, hsa-miR-374b-3p, hsa-miR-4502, hsa-miR-3976, hsa-miR-519b-5p, hsa-miR-4255, hsa-miR-8089, hsa-miR-4648, hsa-miR-6770-5p, hsa-miR-552-5p, hsa-let-7b-5p, hsa-miR-5100, hsa-miR-3658, hsa-miR-301a-5p, hsa-miR-653-5p, hsa-miR-548d-5p, hsa-miR-6876-5p, hsa-miR-24-3p, hsa-miR-5698, hsa-miR-367-5p, hsa-miR-4771,
hsa-miR-3064-5p, hsa-miR-5571-3p, hsa-miR-3936, hsa-miR-192-3p, hsa-miR-6081, hsa-miR-3144-3p, hsa-miR-6859-5p, hsa-miR-7850-5p, hsa-miR-4668-5p, hsa-miR-204-5p, hsa-miR-26a-5p, hsa-miR-6779-5p, hsa-miR-195-5p, hsa-miR-6877-3p, hsa-miR-148a-5p, hsa-miR-1281, hsa-miR-3916, hsa-miR-568, hsa-miR-6763-5p, hsa-miR-548ac, hsa-miR-5006-3p, hsa-miR-671-5p, hsa-miR-4511, hsa-miR-520f-3p, hsa-miR-519e-3p,
hsa-miR-218-1-3p, hsa-miR-491-5p, hsa-miR-520f-5p, hsa-miR-6751-5p, hsa-miR-6511b-5p, hsa-miR-3919, hsa-miR-3664-5p, hsa-miR-346, hsa-miR-518a-3p, hsa-miR-1200, hsa-miR-15a-5p, hsa-miR-5584-3p, hsa-miR-143-5p, hsa-miR-4796-5p, hsa-miR-548ae-5p, hsa-miR-3163, hsa-miR-129-2-3p, hsa-miR-4732-5p, hsa-miR-3926, hsa-miR-6804-5p, hsa-miR-7107-5p, hsa-miR-298, hsa-miR-6872-5p, hsa-miR-629-3p, hsa-miR-92a-2-5p,
hsa-miR-3688-3p, hsa-miR-593-5p, hsa-miR-643, hsa-miR-378g, hsa-miR-152-3p, hsa-miR-519c-5p, hsa-miR-455-5p, hsa-miR-378a-3p, hsa-miR-4753-5p, hsa-miR-6799-3p, hsa-miR-3913-3p, hsa-miR-330-3p, hsa-miR-331-3p, hsa-miR-218-2-3p, hsa-miR-100-5p, hsa-miR-363-3p, hsa-miR-4782-5p, hsa-miR-3660, hsa-miR-6827-5p, hsa-miR-548h-3p, hsa-miR-9-3p, hsa-miR-500a-5p, hsa-miR-5003-3p, hsa-miR-199b-5p, hsa-miR-6894-5p,
hsa-miR-3166, hsa-miR-320a-3p, hsa-miR-8059, hsa-miR-381-3p, hsa-miR-4473, hsa-miR-6822-5p, hsa-miR-6776-5p, hsa-miR-616-5p, hsa-miR-6769a-3p, hsa-miR-939-3p, hsa-miR-877-3p, hsa-miR-28-5p, hsa-miR-4294, hsa-miR-944, hsa-miR-1285-3p, hsa-miR-4432, hsa-miR-765, hsa-let-7g-5p, hsa-miR-6786-3p, hsa-miR-6805-3p, hsa-miR-6080, hsa-miR-3196, hsa-miR-652-3p, hsa-miR-520d-5p, hsa-miR-4695-5p,
hsa-miR-6851-3p, hsa-miR-503-5p, hsa-miR-4755-3p, hsa-miR-146a-3p, hsa-miR-4779, hsa-miR-624-3p, hsa-miR-6802-3p, hsa-miR-4456, hsa-miR-5191, hsa-miR-890, hsa-miR-668-3p, hsa-miR-1228-3p, hsa-miR-6847-5p, hsa-miR-3174, hsa-miR-3944-5p, hsa-miR-4457, hsa-miR-4691-5p, hsa-miR-19a-5p, hsa-miR-1206, hsa-let-7e-5p, hsa-miR-371a-5p, hsa-miR-1911-5p, hsa-miR-18a-5p, hsa-miR-1227-5p, hsa-miR-6870-3p,
hsa-miR-519b-3p, hsa-miR-3622b-3p, hsa-miR-6746-5p, hsa-miR-6732-3p, hsa-miR-520e-3p, hsa-miR-505-5p, hsa-miR-450b-3p, hsa-miR-1245b-3p, hsa-miR-6827-3p, hsa-miR-6885-5p, hsa-miR-6757-3p, hsa-miR-6731-5p, hsa-miR-6875-5p, hsa-miR-1303, hsa-miR-3160-3p, hsa-miR-661, hsa-miR-6715b-5p, hsa-miR-548e-5p, hsa-miR-522-5p, hsa-miR-4760-3p, hsa-miR-3191-3p, hsa-miR-4672, hsa-miR-3942-3p, hsa-miR-6510-5p, hsa-miR-105-5p,
hsa-miR-300, hsa-miR-527, hsa-miR-8060, hsa-miR-5589-3p, hsa-miR-1228-5p, hsa-miR-548an, hsa-miR-1915-3p, hsa-miR-1914-3p, hsa-miR-139-3p, hsa-miR-181c-3p, hsa-miR-448, hsa-miR-16-1-3p, hsa-miR-6769a-5p, hsa-miR-6736-3p, hsa-miR-320d, hsa-miR-1185-1-3p, hsa-miR-4646-5p, hsa-miR-4641, hsa-miR-4661-5p, hsa-miR-563, hsa-miR-8064, hsa-miR-187-3p, hsa-miR-193a-5p, hsa-miR-6716-5p, hsa-miR-640,
hsa-miR-3138, hsa-miR-7157-5p, hsa-miR-633, hsa-miR-3912-3p, hsa-miR-6845-5p, hsa-miR-6769b-3p, hsa-miR-181c-5p, hsa-miR-4766-3p, hsa-miR-887-5p, hsa-miR-4309, hsa-miR-6847-3p, hsa-miR-4696, hsa-miR-3129-3p, hsa-miR-8072, hsa-miR-4723-5p, hsa-miR-6722-5p, hsa-miR-6511a-5p, hsa-miR-4692, hsa-miR-1343-3p, hsa-miR-519a-5p, hsa-miR-4794, hsa-miR-522-3p, hsa-miR-3928-3p, hsa-miR-4314, hsa-miR-3689a-3p,
hsa-miR-4746-5p, hsa-miR-545-5p, hsa-miR-3127-5p, hsa-miR-7-1-3p, hsa-miR-495-5p, hsa-miR-194-3p, hsa-miR-5583-5p, hsa-miR-6510-3p, hsa-miR-6761-5p, hsa-miR-125a-5p, hsa-let-7a-2-3p, hsa-miR-25-3p, hsa-miR-6825-5p, hsa-miR-3975, hsa-miR-1252-3p, hsa-miR-4295, hsa-miR-5579-5p, hsa-miR-4528, hsa-miR-8086, hsa-miR-3144-5p, hsa-miR-3129-5p, hsa-miR-3692-3p, hsa-miR-4746-3p, hsa-miR-4306, hsa-miR-6882-5p,
hsa-miR-1183, hsa-miR-6866-5p, hsa-miR-518c-3p, hsa-miR-4683, hsa-miR-6861-5p, hsa-miR-6769b-5p, hsa-miR-3074-5p, hsa-miR-5196-5p, hsa-miR-802, hsa-miR-4793-5p, hsa-miR-483-3p, hsa-miR-7977, hsa-miR-1587, hsa-miR-6739-5p, hsa-miR-4713-3p, hsa-miR-4491, hsa-miR-5702, hsa-miR-6741-3p, hsa-miR-548c-3p, hsa-miR-5704, hsa-miR-3652, hsa-miR-6828-5p, hsa-miR-3168, hsa-miR-1268b, hsa-miR-1537-5p,
hsa-miR-7854-3p, hsa-miR-4775, hsa-miR-4270, hsa-miR-4450, hsa-miR-3186-5p, hsa-miR-372-3p, hsa-miR-8067, hsa-miR-508-5p, hsa-miR-612, hsa-miR-26b-5p, hsa-miR-548w, hsa-miR-455-3p, hsa-miR-548y, hsa-miR-6781-3p, hsa-miR-4778-5p, hsa-miR-3679-5p, hsa-miR-4429, hsa-miR-432-5p, hsa-miR-3689c, hsa-miR-6074, hsa-miR-6502-5p, hsa-miR-3675-3p, hsa-miR-3155a, hsa-miR-518f-5p, hsa-miR-199b-3p,
hsa-miR-4728-5p, hsa-miR-211-5p, hsa-miR-6762-5p, hsa-miR-34b-3p, hsa-let-7a-5p, hsa-miR-8063, hsa-miR-6821-3p, hsa-miR-328-3p, hsa-miR-4727-5p, hsa-miR-4263, hsa-miR-3920, hsa-miR-3197, hsa-miR-6504-5p, hsa-miR-4745-5p, hsa-miR-708-5p, hsa-miR-585-3p, hsa-miR-151a-5p, hsa-miR-588, hsa-miR-548h-5p, hsa-miR-544b, hsa-miR-3123, hsa-miR-4664-5p, hsa-miR-221-3p, hsa-miR-4296, hsa-miR-222-5p,
hsa-miR-188-3p, hsa-miR-4793-3p, hsa-miR-374b-5p, hsa-miR-646, hsa-miR-485-5p, hsa-miR-6720-5p, hsa-miR-3978, hsa-miR-3184-5p, hsa-miR-3184-3p, hsa-miR-1273h-3p, hsa-miR-513a-3p, hsa-miR-541-3p, hsa-miR-573, hsa-miR-3922-5p, hsa-miR-548d-3p, hsa-miR-3909, hsa-miR-485-3p, hsa-miR-6881-3p, hsa-miR-7703, hsa-miR-4640-5p, hsa-miR-192-5p, hsa-miR-4421, hsa-miR-7114-3p, hsa-miR-7974, hsa-miR-1257,
hsa-miR-20a-3p, hsa-miR-548ao-3p, hsa-miR-6748-3p, hsa-miR-6506-5p, hsa-miR-4465, hsa-miR-142-3p, hsa-miR-2861, hsa-miR-224-3p, hsa-miR-3665, hsa-miR-449c-3p, hsa-miR-4698, hsa-miR-4659a-3p, hsa-miR-1249-5p, hsa-miR-586, hsa-miR-2276-3p, hsa-miR-4729, hsa-miR-5089-5p, hsa-miR-371b-3p, hsa-miR-6837-5p, hsa-miR-4731-3p, hsa-miR-551b-5p, hsa-miR-3689d, hsa-miR-6808-5p, hsa-let-7b-3p, hsa-miR-30d-3p,
hsa-miR-6869-5p, hsa-miR-4493, hsa-miR-3118, hsa-miR-4700-5p, hsa-miR-3973, hsa-miR-3908, hsa-miR-6744-5p, hsa-miR-6765-5p, hsa-miR-4277, hsa-miR-4517, hsa-miR-6797-5p, hsa-miR-487b-3p, hsa-miR-4762-3p, hsa-miR-4712-5p, hsa-miR-567, hsa-miR-8055, hsa-miR-548ba, hsa-miR-3179, hsa-miR-3605-5p, hsa-miR-92b-3p, hsa-miR-4723-3p, hsa-miR-6743-5p, hsa-miR-4539, hsa-miR-5088-3p, hsa-miR-6079,
hsa-miR-4525, hsa-miR-4498, hsa-miR-3934-5p, hsa-miR-3915, hsa-miR-620, hsa-miR-1322, hsa-miR-411-5p, hsa-miR-4799-5p, hsa-miR-607, hsa-miR-29c-3p, hsa-miR-3180-5p, hsa-miR-1180-3p, hsa-miR-4780, hsa-miR-889-3p, hsa-miR-362-3p, hsa-miR-518b, hsa-miR-18b-3p, hsa-miR-627-5p, hsa-miR-3974, hsa-miR-1207-3p, hsa-miR-6129, hsa-miR-6771-5p, hsa-miR-429, hsa-miR-4753-3p, hsa-miR-526b-5p,
hsa-miR-6819-3p, hsa-miR-3606-3p, hsa-miR-1976, hsa-miR-32-5p, hsa-miR-5692c, hsa-miR-3175, hsa-miR-129-5p, hsa-miR-125b-5p, hsa-miR-4455, hsa-miR-4803, hsa-miR-30c-5p, hsa-miR-302a-5p, hsa-miR-4318, hsa-miR-3116, hsa-miR-4657, hsa-miR-4656, hsa-miR-4322, hsa-miR-6895-5p, hsa-miR-212-5p, hsa-miR-27b-5p, hsa-miR-3187-3p, hsa-miR-4690-5p, hsa-miR-3925-5p, hsa-miR-7110-3p, hsa-miR-636,
hsa-miR-34a-5p, hsa-miR-6874-5p, hsa-miR-2115-3p, hsa-miR-4659b-5p, hsa-miR-4328, hsa-miR-922, hsa-miR-6718-5p, hsa-miR-6803-5p, hsa-miR-3134, hsa-miR-6886-3p, hsa-miR-208a-5p, hsa-miR-3181, hsa-miR-452-3p, hsa-miR-6770-3p, hsa-miR-4774-5p, hsa-miR-4425, hsa-miR-548f-5p, hsa-miR-5692b, hsa-miR-548aj-5p, hsa-miR-198, hsa-miR-6891-5p, hsa-miR-3935, hsa-miR-664a-3p, hsa-miR-509-5p, hsa-miR-5699-3p,
hsa-miR-1260b, hsa-miR-4418, hsa-miR-4632-3p, hsa-miR-29b-2-5p, hsa-miR-4311, hsa-miR-1268a, hsa-miR-632, hsa-miR-4251, hsa-miR-4534, hsa-miR-92a-3p, hsa-miR-218-5p, hsa-miR-3613-5p, hsa-miR-6874-3p, hsa-miR-153-3p, hsa-miR-188-5p, hsa-miR-200b-3p, hsa-miR-1301-3p, hsa-miR-96-3p, hsa-miR-3157-3p, hsa-miR-4482-3p, hsa-miR-4512, hsa-miR-374a-5p, hsa-miR-5091, hsa-miR-433-5p, hsa-miR-1287-5p,
hsa-miR-125b-1-3p, hsa-miR-1248, hsa-miR-4724-5p, hsa-miR-4644, hsa-miR-4312, hsa-miR-140-5p, hsa-miR-210-3p, hsa-miR-33b-3p, hsa-miR-1909-3p, hsa-miR-296-3p, hsa-miR-5588-3p, hsa-miR-6500-5p, hsa-miR-502-3p, hsa-miR-876-5p, hsa-miR-4325, hsa-miR-578, hsa-miR-1208, hsa-miR-7846-3p, hsa-miR-2278, hsa-miR-302e, hsa-miR-19b-2-5p, hsa-miR-6832-3p, hsa-miR-4281, hsa-miR-6810-5p, hsa-miR-488-5p,
hsa-miR-5583-3p, hsa-miR-938, hsa-miR-767-5p, hsa-miR-548ax, hsa-miR-3911, hsa-miR-6870-5p, hsa-miR-5692a, hsa-miR-6073, hsa-miR-520g-5p, hsa-miR-548aa, hsa-miR-6798-5p, hsa-miR-613, hsa-miR-6504-3p, hsa-miR-6721-5p, hsa-miR-6855-5p, hsa-miR-19b-1-5p, hsa-miR-329-3p, hsa-miR-4651, hsa-miR-302c-5p, hsa-miR-142-5p, hsa-miR-514a-5p, hsa-miR-548ao-5p, hsa-miR-6800-3p, hsa-miR-2113, hsa-miR-4447,
hsa-miR-761, hsa-miR-921, hsa-miR-4660, hsa-miR-4764-5p, hsa-miR-4273, hsa-miR-548az-5p, hsa-miR-4638-3p, hsa-miR-6867-5p, hsa-miR-4699-5p, hsa-miR-7162-5p, hsa-miR-143-3p, hsa-miR-4691-3p, hsa-miR-6768-5p, hsa-miR-4670-3p, hsa-miR-488-3p, hsa-miR-29a-5p, hsa-miR-1255b-5p, hsa-miR-8065, hsa-miR-4505, hsa-miR-4301, hsa-miR-6759-3p, hsa-miR-21-5p, hsa-miR-150-5p, hsa-miR-4755-5p, hsa-miR-4749-5p,
hsa-miR-635, hsa-miR-379-5p, hsa-miR-7160-5p, hsa-miR-5697, hsa-miR-7156-3p, hsa-miR-6835-3p, hsa-miR-128-3p, hsa-miR-4642, hsa-miR-6512-5p, hsa-miR-6508-3p, hsa-miR-4460, hsa-miR-4687-3p, hsa-miR-7975, hsa-miR-2467-3p, hsa-miR-517-5p, hsa-miR-5589-5p, hsa-miR-324-3p, hsa-miR-3202, hsa-miR-6833-5p, hsa-miR-34b-5p, hsa-miR-634, hsa-miR-421, hsa-miR-6871-5p, hsa-miR-6829-5p, hsa-miR-4756-3p,
hsa-miR-3164, hsa-miR-501-5p, hsa-miR-3151-5p, hsa-miR-6782-3p, hsa-miR-3190-3p, hsa-miR-4773, hsa-miR-223-3p, hsa-miR-509-3-5p, hsa-miR-548as-3p, hsa-miR-3668, hsa-miR-3180-3p, hsa-miR-7106-5p, hsa-miR-193b-5p, hsa-miR-183-3p, hsa-miR-874-3p, hsa-miR-384, hsa-miR-196b-3p, hsa-miR-4770, hsa-miR-8087, hsa-miR-7112-5p, hsa-miR-548at-5p, hsa-miR-4720-3p, hsa-miR-616-3p, hsa-miR-518a-5p, hsa-miR-4292,
hsa-miR-3612, hsa-miR-370-5p, hsa-miR-30e-5p, hsa-miR-548x-3p, hsa-miR-219b-5p, hsa-miR-6846-5p, hsa-miR-3189-3p, hsa-miR-5690, hsa-miR-4272, hsa-miR-1275, hsa-let-7i-5p, hsa-miR-4741, hsa-miR-3672, hsa-miR-7-5p, hsa-miR-3125, hsa-miR-519a-3p, hsa-miR-2276-5p, hsa-miR-30a-3p, hsa-miR-197-5p, hsa-miR-215-5p, hsa-miR-6509-3p, hsa-miR-4454, hsa-miR-1224-3p, hsa-miR-4743-5p, hsa-miR-122b-5p,
hsa-miR-3667-5p, hsa-miR-193a-3p, hsa-miR-519d-3p, hsa-miR-3913-5p, hsa-miR-30d-5p, hsa-miR-4667-5p, hsa-miR-6838-5p, hsa-miR-4468, hsa-miR-219b-3p, hsa-miR-6883-5p, hsa-miR-6894-3p, hsa-miR-622, hsa-miR-371b-5p, hsa-miR-526b-3p, hsa-miR-6727-3p, hsa-miR-873-3p, hsa-miR-196b-5p, hsa-miR-507, hsa-miR-6893-5p, hsa-miR-450a-1-3p, hsa-miR-548au-5p, hsa-miR-106b-5p, hsa-miR-516b-3p, hsa-miR-6785-5p, hsa-miR-6858-3p,
hsa-miR-3921, hsa-miR-6765-3p, hsa-miR-3147, hsa-miR-196a-5p, hsa-miR-3614-5p, hsa-miR-3972, hsa-miR-4282, hsa-miR-1180-5p, hsa-miR-4639-3p, hsa-miR-33a-5p, hsa-miR-7976, hsa-miR-1207-5p, hsa-miR-6515-5p, hsa-miR-523-5p, hsa-miR-5579-3p, hsa-miR-3152-5p, hsa-miR-499b-3p, hsa-miR-6778-3p, hsa-miR-103a-3p, hsa-miR-1272, hsa-miR-3120-3p, hsa-miR-509-3p, hsa-miR-6814-5p, hsa-miR-548n, hsa-miR-1825,
hsa-miR-342-5p, hsa-miR-6758-5p, hsa-miR-642a-3p, hsa-miR-638, hsa-miR-1297, hsa-miR-5680, hsa-miR-4519, hsa-miR-924, hsa-miR-3150a-3p, hsa-miR-5189-5p, hsa-miR-544a, hsa-miR-4666b, hsa-miR-6786-5p, hsa-miR-6852-5p, hsa-miR-101-3p, hsa-miR-106a-3p, hsa-miR-1233-5p, hsa-miR-6086, hsa-miR-4524b-3p, hsa-miR-1205, hsa-miR-4722-5p, hsa-miR-144-3p, hsa-miR-342-3p, hsa-miR-215-3p, hsa-miR-656-5p,
hsa-miR-615-3p, hsa-miR-558, hsa-miR-892b, hsa-miR-424-5p, hsa-miR-548z, hsa-miR-637, hsa-miR-4524b-5p, hsa-miR-1294, hsa-miR-7156-5p, hsa-miR-4252, hsa-miR-4257, hsa-miR-550a-3-5p, hsa-miR-17-5p, hsa-miR-1279, hsa-miR-2277-3p, hsa-miR-4269, hsa-miR-320c, hsa-miR-543, hsa-miR-4524a-5p, hsa-miR-6507-3p, hsa-miR-375-3p, hsa-miR-1908-5p, hsa-miR-532-3p, hsa-miR-8077, hsa-miR-106a-5p,
hsa-miR-670-3p, hsa-miR-1229-5p, hsa-miR-7151-3p, hsa-miR-1-5p, hsa-miR-6875-3p, hsa-miR-4802-3p, hsa-miR-30e-3p, hsa-miR-3135a, hsa-miR-3622a-3p, hsa-miR-662, hsa-miR-1304-5p, hsa-miR-3714, hsa-miR-7114-5p, hsa-miR-6734-3p, hsa-miR-216b-5p, hsa-miR-7151-5p, hsa-miR-582-5p, hsa-miR-2110, hsa-miR-4763-3p, hsa-miR-6819-5p, hsa-miR-1229-3p, hsa-miR-505-3p, hsa-miR-3124-3p, hsa-miR-6771-3p, hsa-miR-518d-5p,
hsa-miR-4524a-3p, hsa-miR-6891-3p, hsa-miR-1305, hsa-miR-6752-5p, hsa-miR-4757-5p, hsa-miR-1298-5p, hsa-miR-548ae-3p, hsa-miR-575, hsa-miR-4434, hsa-miR-556-5p, hsa-miR-125b-2-3p, hsa-miR-4303, hsa-miR-4638-5p, hsa-miR-423-3p, hsa-miR-659-3p, hsa-miR-5197-5p, hsa-miR-1288-5p, hsa-miR-516b-5p, hsa-miR-548bb-3p, hsa-miR-3127-3p, hsa-miR-145-3p, hsa-miR-550b-2-5p, hsa-miR-3194-5p, hsa-miR-6778-5p, hsa-miR-20a-5p,
hsa-miR-7158-3p, hsa-miR-4659b-3p, hsa-miR-6719-3p, hsa-miR-548x-5p, hsa-miR-516a-3p, hsa-miR-5187-3p, hsa-miR-377-5p, hsa-miR-3611, hsa-miR-3177-3p, hsa-miR-585-5p, hsa-miR-493-3p, hsa-miR-4784, hsa-miR-5706, hsa-miR-2681-5p, hsa-miR-4514, hsa-miR-4645-5p, hsa-miR-5696, hsa-miR-410-3p, hsa-miR-6794-3p, hsa-miR-4506, hsa-miR-642b-3p, hsa-miR-5572, hsa-miR-5197-3p, hsa-miR-515-5p, hsa-miR-4707-3p,
hsa-miR-520b-3p, hsa-miR-6878-5p, hsa-miR-4327, hsa-miR-5580-3p, hsa-miR-4430, hsa-miR-580-5p, hsa-miR-4479, hsa-miR-3190-5p, hsa-miR-3158-5p, hsa-miR-6888-5p, hsa-miR-301b-3p, hsa-miR-4433a-5p, hsa-miR-3688-5p, hsa-miR-6783-3p, hsa-miR-4761-5p, hsa-miR-7159-5p, hsa-miR-204-3p, hsa-miR-4634, hsa-miR-205-3p, hsa-miR-576-5p, hsa-miR-4733-5p, hsa-miR-216a-5p, hsa-miR-7155-5p, hsa-miR-130b-5p, hsa-miR-4722-3p,
hsa-miR-4478, hsa-miR-423-5p, hsa-miR-376c-3p, hsa-miR-30a-5p, hsa-miR-520a-3p, hsa-miR-6513-5p, hsa-miR-454-5p, hsa-miR-22-3p, hsa-miR-181a-5p, hsa-miR-4650-3p, hsa-miR-557, hsa-miR-6738-3p, hsa-miR-6885-3p, hsa-miR-1277-5p, hsa-miR-8082, hsa-miR-8076, hsa-miR-3132, hsa-miR-6856-5p, hsa-miR-4649-3p, hsa-miR-5011-5p, hsa-miR-4714-5p, hsa-miR-183-5p, hsa-miR-335-5p, hsa-miR-4652-5p, hsa-miR-3667-3p
